Organism: Homo sapiens
Source: miEAA, GO Annotations indirect mature

microRNAs (3):
hsa-miR-122-5p hsa-miR-127-5p hsa-miR-877-5p

microRNA set: glial cytoplasmic inclusion (GO:0097409)
